Organism: Homo sapiens
Source: Enrichr library HuBMAP ASCT plus B augmented w RNAseq Coexpression
Set type: marker genes of a cell type
Resource: https://hubmapconsortium.github.io/ccf-asct-reporter/

Genes (105):
- IL1RN (interleukin 1 receptor antagonist)
- CLEC7A (C-type lectin domain containing 7A)
- FGD2 (FYVE, RhoGEF and PH domain containing 2)
- LILRA5 (leukocyte immunoglobulin like receptor A5)
- APOBR (apolipoprotein B receptor)
- FCGR3A (Fc gamma receptor IIIa)
- CSF1R (colony stimulating factor 1 receptor)
- CSF3R (colony stimulating factor 3 receptor)
- AQP9 (aquaporin 9)
- NCF1 (neutrophil cytosolic factor 1)
- MNDA (myeloid cell nuclear differentiation antigen)
- TYMP (thymidine phosphorylase)
- C1QB (complement C1q B chain)
- LY86 (lymphocyte antigen 86)
- PTAFR (platelet activating factor receptor)
- C3AR1 (complement C3a receptor 1)
- LGALS9 (galectin 9)
- CLEC12A (C-type lectin domain family 12 member A)
- MS4A14 (membrane spanning 4-domains A14)
- CD300E (CD300e molecule)
- LILRA1 (leukocyte immunoglobulin like receptor A1)
- VSIG4 (V-set and immunoglobulin domain containing 4)
- C5AR1 (complement C5a receptor 1)
- NFAM1 (NFAT activating protein with ITAM motif 1)
- MYO1F (myosin IF)
- PILRA (paired immunoglobin like type 2 receptor alpha)
- CYBB (cytochrome b-245 beta chain)
- TYROBP (transmembrane immune signaling adaptor TYROBP)
- C1QA (complement C1q A chain)
- LILRA3 (leukocyte immunoglobulin like receptor A3)
- SIGLEC9 (sialic acid binding Ig like lectin 9)
- S100A8 (S100 calcium binding protein A8)
- FOLR2 (folate receptor beta)
- MS4A4A (membrane spanning 4-domains A4A)
- GIMAP4 (GTPase, IMAP family member 4)
- C1orf162 (chromosome 1 open reading frame 162)
- P2RY13 (purinergic receptor P2Y13)
- LST1 (leukocyte specific transcript 1)
- CD68 (CD68 molecule)
- CTSS (cathepsin S)
- RNASE6 (ribonuclease A family member 6)
- TREM1 (triggering receptor expressed on myeloid cells 1)
- CEACAM3 (CEA cell adhesion molecule 3)
- ADGRE3 (adhesion G protein-coupled receptor E3)
- TLR8 (toll like receptor 8)
- FCGR1BP (Fc gamma receptor Ib, pseudogene)
- CD300C (CD300c molecule)
- CLEC10A (C-type lectin domain containing 10A)
- FCGR3B (Fc gamma receptor IIIb)
- FCGR1A (Fc gamma receptor Ia)
- LILRA6 (leukocyte immunoglobulin like receptor A6)
- CD14 (CD14 molecule)
- MS4A7 (membrane spanning 4-domains A7)
- SIRPB2 (signal regulatory protein beta 2)
- HK3 (hexokinase 3)
- IFITM3 (interferon induced transmembrane protein 3)
- SERPINA1 (serpin family A member 1)
- CCR5 (C-C motif chemokine receptor 5)
- HES4 (hes family bHLH transcription factor 4)
- CEACAM4 (CEA cell adhesion molecule 4)
- FCGR2C (Fc gamma receptor IIc (gene/pseudogene))
- FCN1 (ficolin 1)
- LRRC25 (leucine rich repeat containing 25)
- FGR (FGR proto-oncogene, Src family tyrosine kinase)
- SPI1 (Spi-1 proto-oncogene)
- FPR1 (formyl peptide receptor 1)
- CD163 (CD163 molecule)
- MPEG1 (macrophage expressed 1)
- AOAH (acyloxyacyl hydrolase)
- LILRB3 (leukocyte immunoglobulin like receptor B3)
- LYZ (lysozyme)
- CASP5 (caspase 5)
- CD300A (CD300a molecule)
- CD300LF (CD300 molecule like family member f)
- S100A12 (S100 calcium binding protein A12)
- SLC11A1 (solute carrier family 11 member 1)
- LILRB2 (leukocyte immunoglobulin like receptor B2)
- CLEC5A (C-type lectin domain containing 5A)
- IGSF6 (immunoglobulin superfamily member 6)
- SIGLEC7 (sialic acid binding Ig like lectin 7)
- JAML (junction adhesion molecule like)
- MARCO (macrophage receptor with collagenous structure)
- CXCR2P1 (C-X-C motif chemokine receptor 2 pseudogene 1)
- FCER1G (Fc epsilon receptor Ig)
- HCK (HCK proto-oncogene, Src family tyrosine kinase)
- ITGAX (integrin subunit alpha X)
- ITGB2 (integrin subunit beta 2)
- SIGLEC5 (sialic acid binding Ig like lectin 5)
- MS4A6A (membrane spanning 4-domains A6A)
- FPR2 (formyl peptide receptor 2)
- FGL2 (fibrinogen like 2)
- AIF1 (allograft inflammatory factor 1)
- TLR2 (toll like receptor 2)
- HLA-E (major histocompatibility complex, class I, E)
- CYTH4 (cytohesin 4)
- CD300LB (CD300 molecule like family member b)
- FCGR1CP (Fc gamma receptor Ic, pseudogene)
- NCF1C (neutrophil cytosolic factor 1C (pseudogene))
- CXCL16 (C-X-C motif chemokine ligand 16)
- ITGAM (integrin subunit alpha M)
- CCR1 (C-C motif chemokine receptor 1)
- NCF2 (neutrophil cytosolic factor 2)
- SIGLEC1 (sialic acid binding Ig like lectin 1)
- FCGR2A (Fc gamma receptor IIa)
- S100A9 (S100 calcium binding protein A9)

Gene set: Cd16 Monocyte (id:87)
